microRNA set: chrX 146999405 147010686
Species: Mus musculus
Database: miEAA, miRBase Cluster precursor

microRNAs (4):
mmu-mir-1264, mmu-mir-1912, mmu-mir-3552, mmu-mir-764
